# autosomal dominant nonsyndromic deafness 76

Organism: Caenorhabditis elegans
Source: Alliance of Genome Resources disease annotations
Evidence codes: IEA electronic annotation

An autosomal dominant nonsyndromic deafness characterized by progressive or nonprogressive hearing loss with variable age at onset and typically is more severe at higher frequencies that has material basis in heterozygous mutation in the PLS1 gene on chromosome 3q23.

Associated genes (1):
- plst-1 (Calponin-homology (CH) domain-containing protein): implicated via orthology, IEA based on PLS1 (Hsa)

Identifier: DOID:0112167
Synonyms: autosomal dominant deafness 76; DFNA76; HEARING LOSS, AUTOSOMAL DOMINANT 76; PLS1-RELATED CONDITION
Parent terms: is a autosomal dominant nonsyndromic deafness
